microRNA set: TBPL1
Species: Homo sapiens
Database: miEAA, NPInter mature

microRNAs (57):
- hsa-miR-1-3p
- hsa-miR-103a-2-5p
- hsa-miR-107
- hsa-miR-1288-3p
- hsa-miR-142-3p
- hsa-miR-144-3p
- hsa-miR-15a-3p
- hsa-miR-15b-3p
- hsa-miR-15b-5p
- hsa-miR-16-1-3p
- hsa-miR-16-2-3p
- hsa-miR-187-3p
- hsa-miR-18a-3p
- hsa-miR-18b-5p
- hsa-miR-195-3p
- hsa-miR-206
- hsa-miR-28-3p
- hsa-miR-30a-3p
- hsa-miR-30b-3p
- hsa-miR-30c-1-3p
- hsa-miR-30d-3p
- hsa-miR-30e-3p
- hsa-miR-3120-3p
- hsa-miR-3121-3p
- hsa-miR-3140-3p
- hsa-miR-3163
- hsa-miR-3199
- hsa-miR-330-3p
- hsa-miR-424-3p
- hsa-miR-424-5p
- hsa-miR-431-3p
- hsa-miR-431-5p
- hsa-miR-4735-5p
- hsa-miR-497-3p
- hsa-miR-501-3p
- hsa-miR-503-3p
- hsa-miR-503-5p
- hsa-miR-511-5p
- hsa-miR-516a-3p
- hsa-miR-516b-3p
- hsa-miR-545-3p
- hsa-miR-578
- hsa-miR-580-3p
- hsa-miR-600
- hsa-miR-605-5p
- hsa-miR-613
- hsa-miR-617
- hsa-miR-624-3p
- hsa-miR-643
- hsa-miR-646
- hsa-miR-654-3p
- hsa-miR-656-3p
- hsa-miR-6835-3p
- hsa-miR-6838-5p
- hsa-miR-708-3p
- hsa-miR-889-3p
- hsa-miR-96-3p
